Phenotype: decreased DNA-1,N6-ethenoadenine N-glycosylase activity
Species: Schizosaccharomyces pombe
Database: PomBase single-locus phenotype annotations
Description: A molecular function phenotype in which the observed rate of DNA-1,N6-ethenoadenine N-glycosylase activity is decreased.
Identifier: FYPO:0000693
Synonyms: reduced DNA-1,N6-ethenoadenine N-glycosylase activity
Parent terms: is a decreased catalytic activity; is a abnormal DNA-1,N6-ethenoadenine N-glycosylase activity

Genes whose perturbation gives this phenotype (1):
- mag1 (DNA-3-methyladenine glycosylase Mag1): mag1-D170N (amino_acid_mutation, Enzyme assay data) PMID:21960007; mag1-S172G (amino_acid_mutation, Enzyme assay data) PMID:21960007; mag1-Q62A,L63A (amino_acid_mutation, Not assayed or wild type, Enzyme assay data) PMID:21960007
